Gene set: PMC6719800-NIHMS1538149-supplement-2.xlsx-J GSK-LSD1 And 2-PCPA UP TFs-GeneName
Species: Homo sapiens
Database: Enrichr library Rummagene signatures
Study: PMC6719800
Set type: gene sets mined from supplementary tables of open-access papers
Resource: https://rummagene.com/

Labelled up (86):
ZBTB7B ARRB2 KIAA1958 POLL APOBEC3H SOX6 DEAF1 BARX2 VAV1 LGALS9C EPAS1 NFATC2 GRHL2 CTNNBIP1 HR SYK EOMES RAPGEF5 GRHL3 NRK HES5 SNAI2 APOBEC3F CERS4 ZNF48
PTTG3P OVOL2 FOXE1 MAFB ADAMTS17 PCBD1 CLU HES2 LARP1B SATB1 TRIM29 SIGIRR E2F2 CEBPA VGLL1 RNF166 APOBEC3D KLF4 MXD1 CARHSP1 E2F5 NR4A1 IRF6 SORBS2 IRF5
CRTC1 PCSK6 JADE1 NEIL1 FOXQ1 KIT RIPK3 APOBEC3B APOBEC3G MAML3 PTTG2 ICAM1 SOX7 TRAPPC9 HES6 HES7 ID1 PTTG1 SALL2 CARD11 TFAP2C AKNA PIM1 IL1B FOXA2
MACC1 LGALS9 CASZ1 GRHL1 TFCP2L1 REPIN1 ZNF185 CREG1 ZBTB48 LGALS9B ZEB1
